# Cytokines and inflammatory response

Organism: Homo sapiens
Source: Enrichr library BioPlanet 2019
Set type: genes taking part in a curated pathway
Resource: https://tripod.nih.gov/bioplanet/

Genes (35):
- IL1B (interleukin 1 beta)
- IL9 (interleukin 9)
- IFNG (interferon gamma)
- IL6 (interleukin 6)
- TGFB3 (transforming growth factor beta 3)
- CXCL2 (C-X-C motif chemokine ligand 2)
- CXCL8 (C-X-C motif chemokine ligand 8)
- PDGFA (platelet derived growth factor subunit A)
- TGFB1 (transforming growth factor beta 1)
- IL1A (interleukin 1 alpha)
- IL5 (interleukin 5)
- IL4 (interleukin 4)
- IL12B (interleukin 12B)
- TXLNA (taxilin alpha)
- IL18 (interleukin 18)
- IL16 (interleukin 16)
- IL3 (interleukin 3)
- CXCL1 (C-X-C motif chemokine ligand 1)
- IL10 (interleukin 10)
- TGFB2 (transforming growth factor beta 2)
- HLA-DRB1 (major histocompatibility complex, class II, DR beta 1)
- IL15 (interleukin 15)
- IL17A (interleukin 17A)
- CSF1 (colony stimulating factor 1)
- IFNA1 (interferon alpha 1)
- IL11 (interleukin 11)
- CSF3 (colony stimulating factor 3)
- TNF (tumor necrosis factor)
- CSF2 (colony stimulating factor 2)
- IFNB1 (interferon beta 1)
- IL2 (interleukin 2)
- CD4 (CD4 molecule)
- IL13 (interleukin 13)
- HLA-DRA (major histocompatibility complex, class II, DR alpha)
- IL7 (interleukin 7)
